# regulation of organelle transport along microtubule (GO:1902513)

Organism: Mus musculus
Source: miEAA, GO Annotations indirect mature

microRNAs (14):
- mmu-miR-136-5p
- mmu-miR-15a-5p
- mmu-miR-17-5p
- mmu-miR-200b-3p
- mmu-miR-200c-3p
- mmu-miR-223-3p
- mmu-miR-26a-5p
- mmu-miR-301b-3p
- mmu-miR-362-5p
- mmu-miR-369-3p
- mmu-miR-374b-5p
- mmu-miR-429-3p
- mmu-miR-539-5p
- mmu-miR-758-3p
